Organism: Homo sapiens
Source: Enrichr library Jensen DISEASES
Set type: genes associated with a disease
Resource: http://diseases.jensenlab.org/

Genes (10):
- YAF2 (YY1 associated factor 2)
- ECEL1 (endothelin converting enzyme like 1)
- HOXA1 (homeobox A1)
- PHOX2A (paired like homeobox 2A)
- PHLDB2 (pleckstrin homology like domain family B member 2)
- KIF27 (kinesin family member 27)
- KIF21B (kinesin family member 21B)
- KANK1 (KN motif and ankyrin repeat domains 1)
- PPFIA3 (PPFI scaffold protein A3)
- PPFIA1 (PPFI scaffold protein A1)

Gene set: Congenital fibrosis of the extraocular muscles
